microRNA set: negative regulation of intrinsic apoptotic signaling pathway in response to DNA damage by p53 class mediator (GO:1902166)
Species: Rattus norvegicus
Database: miEAA, GO Annotations indirect mature

microRNAs (6):
- rno-miR-200a-3p
- rno-miR-138-5p
- rno-miR-34a-5p
- rno-miR-93-5p
- rno-miR-9a-5p
- rno-miR-140-5p
